# TG(16:1(9Z)/18:3(9Z,12Z,15Z)/18:1(11Z))

Organism: Homo sapiens
Source: Harmonizome dataset HMDB Metabolites of Enzymes
Set type: metabolite
Association: protein-metabolite associations by manual literature curation
Measurement: association by literature curation

Genes (34):
CPT1B PNLIPRP1 DGAT1 LIPA P4HB APOA4 MTTP LPL CES1 MOGAT3 PNPLA3 PNLIPRP2 MOGAT2 LIPG APOA1 LIPE LIPF SLC27A1 APOE DGAT2 CEL CETP MOGAT1 APOA5 PNPLA4
CPT2 CPT1A LIPC PLB1 CD36 PNLIP MGLL APOC3 APOB

Link: http://www.hmdb.ca/metabolites/HMDB48920
